SNHG7 (Homo sapiens): relations recorded in curated interaction databases

SNHG7 interacts with YTHDC1 (BioGRID) [PMID 34048709].